Gene set: activation of phospholipase C activity (GO:0007202)
Species: Drosophila melanogaster
Database: FlyEnrichr library GO Biological Process GeneRIF Predicted zscore
Set type: genes predicted for the term from their co-expression with genes already linked to it

Genes (116):
5-HT2B, Ace, Actbeta, Amph, anchor, Ank2, Aplip1, app, Appl, Arr2, Atpalpha, bchs, bdl, brp, Cadps, CaMKII, CarT, CASK, Cds, chp, comt, Cow, cpo, cpx, csw,
Culd, Dap160, dlg1, DopEcR, dsb, eys, Fbxl4, fred, futsch, fwe, Galphaq, Ggamma1, gl, hiw, Hs3st-A, inaD, inaE, Irk2, Kap3, lap, Lar, Lgr1, List, Lpin, lqf,
Lrrk, mbl, mGluR, Mhcl, Mob2, Nep3, Nep4, ninaB, ninaC, ninaE, Nlg2, norpA, Nrx-1, nSyb, nwk, Oamb, Octalpha2R, Pde6, Pdfr, Pdh, per, Pkn, Plc21C, Pph13, ps,
Pur-alpha, qvr, Rab3, Rbp, rdgB, repo, rg, Rh5, Rh6, Rh7, rut, Schip1, sdt, sgg, Shal, shi, Sidpn, Sik2, slgA, Snap25, stmA, stops, stum, Syn, Synd,
Synj, Syt1, Syt4, t, tau, ths, tim, trp, trpl, Tusp, unc-104, unc-13, Usp8, Wdr62, wit, wnd
